Gene list: Neovascularization processes
Species: Homo sapiens
Database: Harmonizome dataset WikiPathways Pathways 2024
Link: https://www.wikipathways.org/pathways/WP4331.html
Set type: pathway
Association: protein-pathway associations from curated pathways
Measurement: association by literature curation

Genes (37):
TGFBR1, RELA, MAPK8, TGFB2, ANGPT1, MAPK1, MMP9, NFKB2, KITLG, SMAD5, TGFB3, EPHB2, SMAD1, SMAD9, SMAD2, NFKB1, AKT1, KDR, HIF1A, NOTCH3, TGFB1, FLT4, ACVRL1, MAPK9, RELB,
JAG1, DLL4, EPHB4, NOTCH4, MAPK3, SMAD3, CXCL12, KIT, REL, NOTCH1, CXCR4, PDGFB
